Relations of Homo sapiens FBXO8 in curated interaction databases, through Pathway Commons

FBXO8 interacts with ARF6 (BioGRID) [PMID 18094045]; ATF2 (BIND) [PMID 15546613]; BIN3 (IntAct/BioGRID) [PMID 28514442]; CDK16 (IntAct) [PMID 22184064]; CDK4 (BioGRID) [PMID 32796813]; CHUK (BIND) [PMID 15494311]; CUL1 (BioGRID) [PMID 18094045]; E2F1 (BIND) [PMID 11799067]; E2F4 (BIND) [PMID 10766737, 11799067, 15525513, 15782160]; ELAVL1 (BioGRID) [PMID 19322201]; EP300 (BIND) [PMID 15315758, 15494311]; GSTP1 (IntAct) [PMID 31024008]; H3-3A (BIND) [PMID 15616580]; H3-3B (BIND) [PMID 15616580]; H3-4 (BIND) [PMID 15494311]; H4C1 (BIND) [PMID 15616580]; H4C11 (BIND) [PMID 15616580]; H4C12 (BIND) [PMID 15616580]; H4C13 (BIND) [PMID 15616580]; H4C14 (BIND) [PMID 15616580]; H4C15 (BIND) [PMID 15616580]; H4C16 (BIND) [PMID 15616580]; H4C2 (BIND) [PMID 15616580]; H4C3 (BIND) [PMID 15616580]; H4C4 (BIND) [PMID 15616580].
FBXO8 interacts with H4C5 (BIND) [PMID 15616580]; H4C6 (BIND) [PMID 15616580]; H4C8 (BIND) [PMID 15616580]; H4C9 (BIND) [PMID 15616580]; HDAC3 (BIND) [PMID 15494311]; HIF1A (BioGRID) [PMID 32796813]; HNF1A (BIND) [PMID 14988562]; HNF4A (BIND) [PMID 14988562]; IKBKB (BIND) [PMID 15494311]; IRF3 (BIND) [PMID 15315758, 15502848]; JUN (BIND) [PMID 15546613]; MBD1 (BIND) [PMID 14633992]; MBD2 (BIND) [PMID 14633992]; MECP2 (BIND) [PMID 14633992]; MTOR (BioGRID) [PMID 27916606]; MYC (BioGRID) [PMID 20848231, 32796813]; NCOR2 (BIND) [PMID 15494311]; NFKB1 (BIND) [PMID 15494311]; POLR2A (BIND) [PMID 15494311]; RBL2 (BIND) [PMID 10766737, 15525513]; RELA (BIND) [PMID 15315758, 15494311]; SH3GLB2 (IntAct) [PMID 31515488]; SKP1 (BioGRID/HPRD) [PMID 10531037, 18094045]; TRIP13 (BioGRID) [PMID 26871637].
FBXO8 is in a complex with CUL1 (IntAct) [PMID 14681455, 15520277, 18094045, 31024008, 34445249]; RBX1 (IntAct) [PMID 14681455, 15520277, 18094045, 31024008, 34445249]; SKP1 (IntAct) [PMID 14681455, 15520277, 18094045, 31024008, 34445249].